Organism: Homo sapiens
Source: ChEA3 tissue library, retina
Content: genes co-expressed with the factor in samples of this tissue

Co-expressed genes (300):
ME1, STAT3, IL13RA1, SDC4, SLC39A14, SNAI3, BCL3, DCAF6, ACO1, TRIP10, CHP1, AHNAK, DIAPH1, MAP3K6, SQOR, TFE3, CD82, SLC4A11, SH3BP1, ST6GALNAC6, SBNO2, A4GALT, MYO1C, LITAF, NFKB2,
CAPZB, TAPBP, ZNFX1, FNDC3B, CLTC, WDR1, APOBEC3C, FLII, CBX6, TMBIM1, RASSF3, KPNA6, COTL1, STK11, CDC42BPG, TBK1, TMEM54, SIRPA, B4GALT5, S100A11, HLA-E, CD44, RALB, RHOC, VAMP3,
VRK2, CLTCL1, PCYT1A, RRAS, ISY1-RAB43, ARF6, S100A10, ELL, IQGAP1, TAP1, SVIL, TICAM1, CAST, GNA11, SNX9, VANGL1, CALU, SLC43A1, HDLBP, JAK1, FECH, PFN1, NOMO1, NTAN1, DIAPH2,
SHC1, EIF4G1, BICC1, ITPR3, ATP1A1, ATL3, ECE1, ISM1, SLC25A43, FAM120A, GATAD2A, PLEC, ANXA11, IRF2BPL, CIB1, RRBP1, NR3C1, IFIH1, CAV2, SLC35F2, RAB11FIP5, VDR, CNN2, SERINC3, CMTM4,
SOCS1, RIGI, TMEM248, AC096921.2, RIPK4, SMAD3, AATF, PACSIN2, PARP14, ULBP3, RAB29, SEC16A, CDC73, RAB8A, PLAU, RIPK1, KDELR3, CRLF1, FRMD8, UBASH3B, RNF126, SIPA1, SNX3, ISG15, NFATC1,
UPF1, TPST1, HLA-B, LAMP1, EBI3, CRK, CD109, OSMR, TRIP12, TEAD3, REXO1, ADGRE5, NFIC, IFNGR2, FOSL2, CTDP1, ICAM5, ZC3HAV1, ASAP1, TNIP1, ESYT2, S100A6, KDSR, CAPN1, PYGL,
OSBP, SEC61A1, ZDHHC3, TGM2, PNPLA6, LGALS3, SUCLG2, BAG3, GLTP, UBE2J2, TESK2, CTNNA1, ANKRD11, CAP1, ZBED2, VPS4B, PIEZO1, SLC7A11, CD9, ARF3, PLIN3, RP11-686D22.7, ARHGEF18, ZNF217, WASHC5,
ZC3H12A, CSNK1G2, TGFA, TMED7, PLSCR1, PLP2, PEDS1-UBE2V1, LASP1, ERAP1, PPP6R1, PDGFB, VAMP7, SDHB, IFIT3, SCAF1, CHMP4C, NCKIPSD, CTSB, KIRREL1, SLMAP, KIAA1671, BCL9L, GUCD1, ELK1, CANT1,
IL4I1, ADM, TWF2, SEPTIN10, MAPKAPK2, VASP, LTBP4, FAM3C2P, ADGRG6, ANXA4, PRKAA1, UBE3C, GARS1, SH2B3, PGM1, SPR, PLCB3, LIPA, STAU1, SLC16A13, LRRC59, FTL, NDEL1, RPL4P6, GNA12,
POFUT1, APOBEC3B, IL18R1, OPTN, STX11, PXN, FURIN, ILK, ZDHHC7, RP13-128O4.3, HUWE1, MT2A, AIDA, ELF4, NF2, AL109923.1, PLBD2, TMEM87B, NIBAN1, SECTM1, RELA, C1QL4, SHROOM1, LGALS1, IL6ST,
AP3D1, CHAC1, NKX3-1, PTPN14, SNX7, IPO8, AC255361.1, BRD4, ERRFI1, PIK3CB, LIF, RELB, WASF2, SIPA1L3, TXLNA, SLC26A6, THSD4, STARD5, FKBP1A, BAIAP2L1, XYLT2, GPR39, ZNF600, CAVIN1, KIF1C,
LGALS2, KRT18P62, MYADM, HIVEP2, BATF3, DNAI3, HLA-C, TAP2, CYFIP1, TNFAIP1, LRP10, AC108463.2, RER1, DUSP14, ANKRD27, PICALM, TLN1, CTSA, ANO6, SHKBP1, CHST7, GPAT3, NCEH1, DBNDD2, AFAP1L1

Transcription factor: STAT1 (signal transducer and activator of transcription 1)
